Gene set: synapse assembly (GO:0007416)
Species: Caenorhabditis elegans
Database: WormEnrichr library GO Biological Process GeneRIF
Set type: genes linked to the term through PubMed papers that mention both

Genes (36):
- mig-10 (Abnormal cell migration protein 10)
- sel-10 (F-box/WD repeat-containing protein sel-10)
- unc-13 (Phorbol ester/diacylglycerol-binding protein unc-13;Protein kinase C)
- syd-2 (Liprin-alpha)
- nlg-1 (Carboxylesterase type B domain-containing protein;Neuroligin-1)
- glr-1 (Glutamate receptor 1)
- rpm-1 (E3 ubiquitin-protein ligase rpm-1)
- unc-3 (Transcription factor unc-3)
- vps-50 (Vps54_N domain-containing protein)
- unc-16 (JNK-interacting protein)
- syd-1 (Rho GTPase-activating protein syd-1)
- syg-1 (Ig-like domain-containing protein;Synaptogenesis protein syg-1)
- cdk-1 (Cyclin-dependent kinase 1)
- syg-2 (Nephrin;Synaptogenesis protein syg-2)
- nab-1 (Neurabin-1)
- arl-8 (ADP-ribosylation factor-like protein 8B)
- tba-1 (Tubulin alpha chain)
- clec-38 (C-type lectin domain-containing protein 38)
- mes-4 (Histone-lysine N-methyltransferase mes-4)
- sad-1 (Serine/threonine kinase SAD-1)
- cdk-5 (Cyclin-dependent-like kinase 5)
- met-1 (Histone-lysine N-methyltransferase)
- skr-1 (Skp1-related protein)
- elks-1 (ELKS/RAB6-interacting/CAST family member 2)
- ess-2 (Splicing factor ESS-2)
- glr-2 (Glutamate receptor 2)
- smn-1 (Tudor domain-containing protein)
- ceh-28 (Homeobox protein ceh-28)
- unc-104 (Kinesin-like protein unc-104)
- unc-10 (Rab-3-interacting molecule unc-10)
- unc-6 (Netrin unc-6)
- unc-18 (Acetylcholine regulator unc-18)
- tom-1 (Lethal giant larvae homologue 2 domain-containing protein;V-SNARE coiled-coil homology domain-containing protein)
- rsy-1 (Arginine/serine-rich protein PNISR)
- lin-2 (Protein lin-2)
- atg-9 (Autophagy-related protein 9)
